cellular response to hydrogen peroxide (GO:0070301)
Mus musculus, miEAA, GO Annotations indirect mature

microRNAs (126):
- mmu-miR-669f-3p
- mmu-miR-223-3p
- mmu-miR-669c-3p
- mmu-miR-138-5p
- mmu-miR-335-3p
- mmu-miR-466e-3p
- mmu-miR-873a-5p
- mmu-miR-879-5p
- mmu-miR-466i-5p
- mmu-miR-30b-3p
- mmu-miR-34b-5p
- mmu-miR-93-5p
- mmu-miR-3074-2-3p
- mmu-miR-425-5p
- mmu-miR-3113-5p
- mmu-miR-1896
- mmu-miR-466b-3p
- mmu-miR-181a-5p
- mmu-miR-23a-3p
- mmu-miR-155-5p
- mmu-miR-22-3p
- mmu-miR-706
- mmu-miR-136-5p
- mmu-miR-1198-5p
- mmu-miR-340-5p
- mmu-miR-876-5p
- mmu-miR-511-3p
- mmu-miR-669e-5p
- mmu-miR-3093-5p
- mmu-miR-1955-3p
- mmu-miR-137-3p
- mmu-miR-615-5p
- mmu-miR-143-3p
- mmu-miR-431-5p
- mmu-miR-466e-5p
- mmu-miR-98-5p
- mmu-miR-466d-5p
- mmu-miR-17-5p
- mmu-miR-214-3p
- mmu-miR-466p-5p
- mmu-miR-760-3p
- mmu-miR-148a-3p
- mmu-miR-92a-3p
- mmu-miR-1933-3p
- mmu-miR-377-3p
- mmu-miR-26a-5p
- mmu-miR-3074-5p
- mmu-miR-466k
- mmu-miR-297b-3p
- mmu-miR-34a-5p
- mmu-miR-204-5p
- mmu-miR-29b-1-5p
- mmu-miR-3470b
- mmu-miR-124-3p
- mmu-miR-1912-3p
- mmu-miR-3572-3p
- mmu-miR-3470a
- mmu-miR-129-5p
- mmu-miR-669c-5p
- mmu-miR-3089-5p
- mmu-miR-30e-5p
- mmu-miR-29b-3p
- mmu-miR-5135
- mmu-miR-139-5p
- mmu-miR-466a-3p
- mmu-miR-29a-3p
- mmu-miR-324-3p
- mmu-miR-1187
- mmu-miR-3473c
- mmu-miR-3082-5p
- mmu-miR-485-5p
- mmu-miR-149-5p
- mmu-miR-466i-3p
- mmu-miR-3064-5p
- mmu-miR-691
- mmu-miR-669n
- mmu-miR-1934-5p
- mmu-miR-199a-5p
- mmu-miR-3085-3p
- mmu-miR-7b-5p
- mmu-miR-301b-3p
- mmu-miR-1b-5p
- mmu-miR-466m-3p
- mmu-miR-3087-3p
- mmu-miR-362-3p
- mmu-miR-24-3p
- mmu-miR-1930-5p
- mmu-miR-210-5p
- mmu-miR-221-3p
- mmu-miR-9-5p
- mmu-miR-466p-3p
- mmu-miR-362-5p
- mmu-miR-146a-5p
- mmu-miR-1962
- mmu-miR-466d-3p
- mmu-miR-677-5p
- mmu-miR-466o-3p
- mmu-miR-541-5p
- mmu-miR-1199-5p
- mmu-miR-291b-3p
- mmu-miR-142a-3p
- mmu-miR-200a-3p
- mmu-miR-344g-3p
- mmu-miR-203-3p
- mmu-miR-466l-5p
- mmu-miR-467f
- mmu-miR-105
- mmu-let-7i-5p
- mmu-miR-195a-5p
- mmu-miR-467g
- mmu-miR-343
- mmu-miR-466f-3p
- mmu-miR-1195
- mmu-miR-758-3p
- mmu-miR-466c-3p
- mmu-miR-217-5p
- mmu-miR-181b-5p
- mmu-miR-185-5p
- mmu-miR-466a-5p
- mmu-miR-146b-5p
- mmu-let-7b-5p
- mmu-miR-759
- mmu-miR-329-3p
- mmu-miR-410-5p
- mmu-miR-339-5p
- mmu-miR-466q
